pulmonary fibrosis and/or bone marrow failure, telomere-related, 6
Homo sapiens, GenCC gene-disease validity submissions

Identifier: MONDO:0030690

Genes (1):
- RPA1 (replication protein A1): strong (autosomal dominant, Labcorp Genetics (formerly Invitae)) PMID:34767620; strong (autosomal dominant, PanelApp Australia) PMID:34767620
